Phenotype: Pcv6 neuroblast
Species: Drosophila melanogaster
Database: FlyBase phenotype annotations (phenotypic class, or the anatomical structure affected)
Description: Neuroblast 6 of the ventral central protocerebrum.
Identifier: FBbt:00006003
Parent terms: is a ventral central protocerebral neuroblast

Genes whose perturbation gives this phenotype (1):
- vnd (ventral nervous system defective): vnd<6> (embryonic stage 9) PMID:17038517; vnd<6> (embryonic stage 11) PMID:17038517
